Organism: Homo sapiens
Source: KEA3, PhosD.All library
Content: substrates predicted by PhosD

Predicted substrates (17):
- EIF3B (eukaryotic translation initiation factor 3 subunit B)
- WDR91 (WD repeat domain 91)
- SDCBP2 (syndecan binding protein 2)
- ATG16L1 (autophagy related 16 like 1)
- PREX1 (phosphatidylinositol-3,4,5-trisphosphate dependent Rac exchange factor 1)
- RICTOR (RPTOR independent companion of MTOR complex 2)
- USP9X (ubiquitin specific peptidase 9 X-linked)
- MLST8 (MTOR associated protein MLST8)
- AMBRA1 (autophagy and beclin 1 regulator 1)
- GNB1 (G protein subunit beta 1)
- RPTOR (regulatory associated protein of MTOR complex 1)
- TTI1 (TELO2 interacting protein 1)
- MTOR (mechanistic target of rapamycin kinase)
- GTF3C2 (general transcription factor IIIC subunit 2)
- SDCBP (syndecan binding protein)
- DEPTOR (DEP domain containing MTOR interacting protein)
- DDB1 (damage specific DNA binding protein 1)

Kinase: ULK1 (unc-51 like autophagy activating kinase 1)
